# gga-miR-124c-5p

Organism: Gallus gallus
Source: miRDB v6.0
Method: targets predicted by MirTarget, scored from 50 to 100; a score above 80 is most likely real

Predicted targets, score 80 to 90 (30):
- FOXP2 (forkhead box P2)
- TMEM200A (transmembrane protein 200A)
- TMEM177 (transmembrane protein 177)
- DHX29 (DExH-box helicase 29)
- SAMD8 (sterile alpha motif domain containing 8)
- TCF12 (transcription factor 12)
- KDELR2 (KDEL endoplasmic reticulum protein retention receptor 2)
- PITX2 (paired like homeodomain 2)
- SOD1 (superoxide dismutase 1, soluble)
- PIK3CG (phosphatidylinositol-4,5-bisphosphate 3-kinase catalytic subunit gamma)
- SLC25A16 (solute carrier family 25 member 16)
- TNFRSF19 (TNF receptor superfamily member 19)
- IDH3A (isocitrate dehydrogenase 3 (NAD(+)) alpha)
- NUDT12 (nudix hydrolase 12)
- SPINK5 (serine peptidase inhibitor, Kazal type 5)
- PDK3 (pyruvate dehydrogenase kinase 3)
- PIH1D2 (PIH1 domain containing 2)
- MTPAP (mitochondrial poly(A) polymerase)
- P4HA1 (prolyl 4-hydroxylase subunit alpha 1)
- NOL4 (nucleolar protein 4)
- CXCL12 (C-X-C motif chemokine ligand 12)
- RPN2 (ribophorin II)
- AIFM1 (apoptosis inducing factor, mitochondria associated 1)
- JAKMIP2 (janus kinase and microtubule interacting protein 2)
- ARPC1A (actin related protein 2/3 complex subunit 1A)
- CDH8 (cadherin 8)
- TDO2 (tryptophan 2,3-dioxygenase)
- RDH10 (retinol dehydrogenase 10 (all-trans))
- GALNT9 (polypeptide N-acetylgalactosaminyltransferase 9)
- SYT4 (synaptotagmin 4)

Predicted targets, score 90 to 100 (17):
- ASCL1 (achaete-scute family bHLH transcription factor 1)
- OTOGL (otogelin-like)
- CWC22 (CWC22 spliceosome associated protein homolog)
- CBR4 (carbonyl reductase 4)
- RPL22L1 (ribosomal protein L22 like 1)
- HIBADH (3-hydroxyisobutyrate dehydrogenase)
- SS18 (SS18, nBAF chromatin remodeling complex subunit)
- NRN1 (neuritin 1)
- CEP126 (centrosomal protein 126)
- TNPO1 (transportin 1)
- NMT1 (N-myristoyltransferase 1)
- OSBPL8 (oxysterol binding protein like 8)
- IRF2 (interferon regulatory factor 2)
- TMPRSS15 (transmembrane serine protease 15)
- WDR26 (WD repeat domain 26)
- CDS1 (CDP-diacylglycerol synthase 1)
- IDE (insulin degrading enzyme)

Transcript models since retired from RefSeq, score 80 or more (33):
- XM_004940884
- XM_015285370
- XM_015282619
- XM_015275714
- XM_015283295
- XM_015282329
- XM_417347
- XM_015276157
- XM_015289597
- XM_015276158
- XM_015283290
- XM_015286646
- XM_015286645
- XM_015287207
- XM_004940878
- XM_015287200
- XM_015286650
- XM_015286651
- XM_015286647
- XM_015287921
- XM_015289410
- XM_004940879
- XM_004940880
- XM_015286649
- XM_015296773
- XM_015285352
- XM_015297114
- XM_015288349
- XM_015286644
- XM_015288348
- XM_015283165
- XM_004937583
- XM_015287202
